Gene list: phospholipid dephosphorylation
Species: Homo sapiens
Database: Harmonizome dataset GO Biological Process Annotations 2015
Description: The process of removing one or more phosphate groups from a phosphorylated lipid, any member of a group of substances soluble in lipid solvents but only sparingly soluble in aqueous solvents. (Gene Ontology, GO_0046839)
Link: http://amigo.geneontology.org/amigo/term/GO:0046839
Set type: biological process

Genes (22):
- EPHX2 (epoxide hydrolase 2)
- INPP5A (inositol polyphosphate-5-phosphatase A)
- INPP5B (inositol polyphosphate-5-phosphatase B)
- INPP5D (inositol polyphosphate-5-phosphatase D)
- INPP5E (inositol polyphosphate-5-phosphatase E)
- INPP5J (inositol polyphosphate-5-phosphatase J)
- INPP5K (inositol polyphosphate-5-phosphatase K)
- INPPL1 (inositol polyphosphate phosphatase like 1)
- MTM1 (myotubularin 1)
- MTMR1 (myotubularin related protein 1)
- MTMR2 (myotubularin related protein 2)
- MTMR3 (myotubularin related protein 3)
- MTMR7 (myotubularin related protein 7)
- OCRL (OCRL inositol polyphosphate-5-phosphatase)
- PLPP1 (phospholipid phosphatase 1)
- PLPP4 (phospholipid phosphatase 4)
- PLPP5 (phospholipid phosphatase 5)
- PLPPR4 (phospholipid phosphatase related 4)
- PTEN (phosphatase and tensin homolog)
- SACM1L (SAC1 like phosphatidylinositide phosphatase)
- SYNJ1 (synaptojanin 1)
- SYNJ2 (synaptojanin 2)
